ube2j1
Homo sapiens, Harmonizome dataset GeneRIF Biological Term Annotations

ubiquitin-conjugating enzyme E2, J1. The modification of proteins with ubiquitin is an important cellular mechanism for targeting abnormal or short-lived proteins for degradation. Ubiquitination involves at least three classes of enzymes: ubiquitin-activating enzymes, or E1s, ubiquitin-conjugating enzymes, or E2s, and ubiquitin-protein ligases, or E3s. This gene encodes a member of the E2 ubiquitin-conjugating enzyme family. This enzyme is located in the membrane of the endoplasmic reticulum (ER) and may contribute to quality control ER-associated degradation by the ubiquitin-proteasome system. [provided by RefSeq, Jul 2008] (NCBI Entrez Gene Database, 51465)

Set type: biological term
Association: gene-biological term associations from literature-supported statements describing functions of genes
Measurement: association by literature curation

Genes (2):
SYVN1, UBE2J1
